Organism: Homo sapiens
Source: Enrichr library Rummagene kinases
Set type: gene sets mined from supplementary tables of open-access papers
Resource: https://rummagene.com/

Genes (9):
ST3GAL1, STAU2, GSDMC, PAG1, DUSP4, KIF13B, PTK2B, KLF6, IER5L

Gene list: PMC3060339-emmm0003-0089-SD1.pdf-6-PTK2B PTK2B
Study: PMC3060339
